very long-chain fatty acid biosynthetic process
Arabidopsis thaliana, Gene Ontology annotations

The chemical reactions and pathways resulting in the formation of a very long-chain fatty acid. A very long-chain fatty acid has an aliphatic tail containing more than 22 carbons.

Identifier: GO:0042761
Synonyms: very-long-chain fatty acid anabolism; very-long-chain fatty acid biosynthesis; very-long-chain fatty acid biosynthetic process; very-long-chain fatty acid formation; very-long-chain fatty acid synthesis
Parent terms: is a very long-chain fatty acid metabolic process; is a fatty acid biosynthetic process
Aspect: biological process
Evidence codes: IBA biological aspect of ancestor; IDA direct assay; IEA electronic annotation; IGI genetic interaction; IMP mutant phenotype; IPI physical interaction; TAS traceable author statement

Genes annotated directly (18):
- LAG1 (TRAM, LAG1 and CLN8 (TLC) lipid-sensing domain containing protein): acts upstream of or within, IGI with LAG13 PMID:21666002
- AT4G13840 (HXXXD-type acyl-transferase family protein): involved in, IMP PMID:23384041; IEA
- AT1G43580 (Sphingomyelin synthetase family protein): involved in, IMP PMID:31182845
- LAG13 (LAG1 longevity assurance-like protein): acts upstream of or within, IGI with LOH1 PMID:21666002
- BI1 (BAX inhibitor 1): acts upstream of or within, IDA PMID:30604175
- AT3G06470 (GNS1/SUR4 membrane protein family): acts upstream of or within, IPI with CB5-B PMID:30604175 | involved in, IBA
- KCS1 (3-ketoacyl-CoA synthase 1): acts upstream of or within, IMP PMID:32433816
- HOS3-1 (GNS1/SUR4 membrane protein family): involved in, TAS PMID:19529829; IBA
- CER2 (HXXXD-type acyl-transferase family protein): acts upstream of or within, IDA PMID:22930748
- MYB30 (myb domain protein 30): acts upstream of or within, IMP PMID:18326828
- ADS2 (16:0delta9 desaturase 2): acts upstream of or within, IMP PMID:23175755 | involved in, IBA
- PAS2 (Protein-tyrosine phosphatase-like, PTPLA): acts upstream of or within, IMP PMID:18799749 | involved in, IBA
- CYP86B1 (cytochrome P450, family 86, subfamily B, polypeptide 1): acts upstream of or within, IMP PMID:19525321
- PAS1 (FKBP-type peptidyl-prolyl cis-trans isomerase family protein): acts upstream of or within, IMP PMID:20145257
- CB5-B (cytochrome B5 isoform B): acts upstream of or within, IPI with AT3G06470 PMID:30604175
- AT3G23840 (HXXXD-type acyl-transferase family protein): acts upstream of or within, IDA PMID:25596184 | involved in, IEA
- ADS1: acts upstream of or within, IMP PMID:23175755 | involved in, IBA
- KCR1 (beta-ketoacyl reductase 1): acts upstream of or within, IMP PMID:19439572

Genes annotated directly: involved in, IBA (10):
- ADS4 (Fatty acid desaturase family protein)
- AT1G06090 (Fatty acid desaturase family protein)
- AT1G06100 (Fatty acid desaturase family protein)
- AT1G06120 (Fatty acid desaturase family protein)
- AT1G06360 (Fatty acid desaturase family protein)
- AT1G75000 (GNS1/SUR4 membrane protein family)
- AT3G06460 (GNS1/SUR4 membrane protein family)
- AT3G15870 (Fatty acid desaturase family protein)
- CER10 (3-oxo-5-alpha-steroid 4-dehydrogenase family protein)
- FAD5 (fatty acid desaturase 5)
